Organism: Homo sapiens
Source: miEAA, miRPathDB WikiPathways mature

microRNAs (7):
hsa-miR-141-3p hsa-miR-30a-5p hsa-miR-29a-3p hsa-miR-19a-3p hsa-miR-26a-5p hsa-miR-29c-3p hsa-miR-29b-3p

microRNA set: Cytosine methylation
